Disease: AA amyloidosis
Species: Homo sapiens
Database: DisGeNET, all sources
UMLS: C3536715
Class: Disease or Syndrome

Score 0.1 to 0.3 (2):
MEFV, SAA1

Score below 0.1, mostly text-mined (36):
- SAA2 (serum amyloid A2)
- IL1B (interleukin 1 beta)
- CRP (C-reactive protein)
- TNFRSF1A (TNF receptor superfamily member 1A)
- TTR (transthyretin)
- IL1A (interleukin 1 alpha)
- APCS (amyloid P component, serum)
- IL6 (interleukin 6)
- TLR2 (toll like receptor 2)
- TNF (tumor necrosis factor)
- IGAN1 (IgA nephropathy)
- NLRP3 (NLR family pyrin domain containing 3)
- AGER (advanced glycosylation end-product specific receptor)
- APOA2 (apolipoprotein A2)
- CD14 (CD14 molecule)
- GSN (gelsolin)
- HGF (hepatocyte growth factor)
- HLA-DRB1 (major histocompatibility complex, class II, DR beta 1)
- IAPP (islet amyloid polypeptide)
- IFNA2 (interferon alpha 2)
- IL1RN (interleukin 1 receptor antagonist)
- IL6R (interleukin 6 receptor)
- IL18 (interleukin 18)
- LEP (leptin)
- LTF (lactotransferrin)
- MAZ (MYC associated zinc finger protein)
- MBL2 (mannose binding lectin 2)
- MMP1 (matrix metallopeptidase 1)
- PLG (plasminogen)
- PYCR1 (pyrroline-5-carboxylate reductase 1)
- MOK (MOK protein kinase)
- SAA4 (serum amyloid A4, constitutive)
- TLR4 (toll like receptor 4)
- TARDBP (TAR DNA binding protein)
- CYCS (cytochrome c, somatic)
- LPAL2 (lipoprotein(a) like 2 (pseudogene))
